microRNA set: GPR141
Species: Homo sapiens
Database: miEAA, miRTarBase mature

microRNAs (17):
hsa-let-7a-2-3p hsa-let-7c-3p hsa-let-7g-3p hsa-miR-1277-5p hsa-miR-190a-3p hsa-miR-205-3p hsa-miR-3613-5p hsa-miR-410-3p hsa-miR-4740-3p hsa-miR-4775 hsa-miR-493-5p hsa-miR-5011-5p hsa-miR-552-5p hsa-miR-5683 hsa-miR-590-3p hsa-miR-6729-3p hsa-miR-6871-5p
